transverse myelitis
Saccharomyces cerevisiae S288C, Alliance of Genome Resources disease annotations

A myelitis that is characterized by a band-like sensation across the trunk of the body, with sensory changes below.

Identifier: DOID:0080743
Synonyms: acute transverse myelitis; Demyelinative Myelitis; Necrotizing Myelitis; Paraneoplastic Myelitis; Postinfectious Myelitis; Postvaccinal Myelitis
Parent terms: is a myelitis; is a Nervous System Paraneoplastic Syndromes; is a Demyelinating Autoimmune Diseases, CNS
Child terms with annotated genes: neuromyelitis optica (2)
Evidence codes: IEA electronic annotation

Associated genes (1):
- AQY1 (Aqy1p): implicated via orthology, IEA based on AQP4 (Hsa)

Further genes annotated to more specific terms (1):
CTS2
